# 5-hydroxytryptamine receptors (HTR)

Organism: Homo sapiens
Source: HGNC gene groups

The serotonin receptors, also known as 5-hydroxytryptamine receptors or 5-HT receptors, are a group of G protein-coupled receptors ( GPCRs ) and ligand-gated ion channels ( LGICs ) found in the central and peripheral nervous systems. They mediate both excitatory and inhibitory neurotransmission. The serotonin receptors are activated by the neurotransmitter serotonin, which acts as their natural ligand.  The serotonin receptors modulate the release of many neurotransmitters, including glutamate, GABA, dopamine, epinephrine / norepinephrine, and acetylcholine, as well as many hormones, including oxytocin, prolactin, vasopressin, cortisol, corticotropin, and substance P, among others. The serotonin receptors influence various biological and neurological processes such as aggression, anxiety, appetite, cognition, learning, memory, mood, nausea, sleep, and thermoregulation. The serotonin receptors are the target of a variety of pharmaceutical drugs, including many antidepressants, antipsychotics, anorectics, antiemetics, gastroprokinetic agents, antimigraine agents, hallucinogens, and entactogens.  The serotonin receptors are known to regulate longevity and behavioral aging in the nematode, Caenorhabditis elegans.

5-hydroxytryptamine receptors, G protein-coupled (HTR) (13):
- HTR1A (5-hydroxytryptamine receptor 1A)
- HTR1B (5-hydroxytryptamine receptor 1B)
- HTR1D (5-hydroxytryptamine receptor 1D)
- HTR1E (5-hydroxytryptamine receptor 1E)
- HTR1F (5-hydroxytryptamine receptor 1F)
- HTR2A (5-hydroxytryptamine receptor 2A)
- HTR2B (5-hydroxytryptamine receptor 2B)
- HTR2C (5-hydroxytryptamine receptor 2C)
- HTR4 (5-hydroxytryptamine receptor 4)
- HTR5A (5-hydroxytryptamine receptor 5A)
- HTR5BP (5-hydroxytryptamine receptor 5B, pseudogene)
- HTR6 (5-hydroxytryptamine receptor 6)
- HTR7 (5-hydroxytryptamine receptor 7)

5-hydroxytryptamine receptors, ionotropic (HTR3) (5):
- HTR3A (5-hydroxytryptamine receptor 3A)
- HTR3B (5-hydroxytryptamine receptor 3B)
- HTR3C (5-hydroxytryptamine receptor 3C)
- HTR3D (5-hydroxytryptamine receptor 3D)
- HTR3E (5-hydroxytryptamine receptor 3E)

Identifier: HGNC group 171
Child terms with annotated genes: 5-hydroxytryptamine receptors, G protein-coupled (HTR) (13); 5-hydroxytryptamine receptors, ionotropic (HTR3) (5)
